# exonuclease activity

Organism: Homo sapiens
Source: Harmonizome dataset GO Molecular Function Annotations 2015
Set type: molecular function

Catalysis of the hydrolysis of ester linkages within nucleic acids by removing nucleotide residues from the 3' or 5' end. (Gene Ontology, GO_0004527)

Genes (71):
- AEN (apoptosis enhancing nuclease)
- APEX1 (apurinic/apyrimidinic endodeoxyribonuclease 1)
- APEX2 (apurinic/apyrimidinic endodeoxyribonuclease 2)
- APLF (aprataxin and PNKP like factor)
- APTX (aprataxin)
- CNOT1 (CCR4-NOT transcription complex subunit 1)
- CNOT2 (CCR4-NOT transcription complex subunit 2)
- CNOT6 (CCR4-NOT transcription complex subunit 6)
- CNOT6L (CCR4-NOT transcription complex subunit 6 like)
- CNOT7 (CCR4-NOT transcription complex subunit 7)
- CNOT8 (CCR4-NOT transcription complex subunit 8)
- CPSF3 (cleavage and polyadenylation specific factor 3)
- DCLRE1A (DNA cross-link repair 1A)
- DCLRE1B (DNA cross-link repair 1B)
- DCLRE1C (DNA cross-link repair 1C)
- DCP2 (decapping mRNA 2)
- DDX1 (DEAD-box helicase 1)
- DIS3 (DIS3 exosome endoribonuclease and 3'-5' exoribonuclease)
- DIS3L (DIS3 like exosome 3'-5' exoribonuclease)
- DIS3L2 (DIS3 like 3'-5' exoribonuclease 2)
- DXO (decapping exoribonuclease)
- ENPP1 (ectonucleotide pyrophosphatase/phosphodiesterase 1)
- ENPP2 (ectonucleotide pyrophosphatase/phosphodiesterase 2)
- ENPP3 (ectonucleotide pyrophosphatase/phosphodiesterase 3)
- ERI1 (exoribonuclease 1)
- ERI2 (ERI1 exoribonuclease family member 2)
- ERI3 (ERI1 exoribonuclease family member 3)
- EXD1 (exonuclease 3'-5' domain containing 1)
- EXD2 (exonuclease 3'-5' domain containing 2)
- EXD3 (exonuclease 3'-5' domain containing 3)
- EXO1 (exonuclease 1)
- EXO5 (exonuclease 5)
- EXOSC1 (exosome component 1)
- EXOSC10 (exosome component 10)
- EXOSC2 (exosome component 2)
- EXOSC3 (exosome component 3)
- EXOSC4 (exosome component 4)
- EXOSC5 (exosome component 5)
- EXOSC6 (exosome component 6)
- EXOSC7 (exosome component 7)
- EXOSC8 (exosome component 8)
- EXOSC9 (exosome component 9)
- FAN1 (FANCD2 and FANCI associated nuclease 1)
- FEN1 (flap structure-specific endonuclease 1)
- ISG20 (interferon stimulated exonuclease gene 20)
- ISG20L2 (interferon stimulated exonuclease gene 20 like 2)
- LOC81691
- MEIOB (meiosis specific with OB-fold)
- MGME1 (mitochondrial genome maintenance exonuclease 1)
- MRE11 (MRE11 double strand break repair nuclease)
- NOCT (nocturnin)
- PAN2 (poly(A) specific ribonuclease subunit PAN2)
- PAN3 (poly(A) specific ribonuclease subunit PAN3)
- PARN (poly(A)-specific ribonuclease)
- PDE12 (phosphodiesterase 12)
- PNPT1 (polyribonucleotide nucleotidyltransferase 1)
- POLD1 (DNA polymerase delta 1, catalytic subunit)
- POLG (DNA polymerase gamma, catalytic subunit)
- RAD1 (RAD1 checkpoint DNA exonuclease)
- RAD50 (RAD50 double strand break repair protein)
- RAD9A (RAD9 checkpoint clamp component A)
- REXO1 (RNA exonuclease 1 homolog)
- REXO2 (RNA exonuclease 2)
- REXO4 (RNA exonuclease 4)
- TDP1 (tyrosyl-DNA phosphodiesterase 1)
- TREX1 (three prime repair exonuclease 1)
- TREX2 (three prime repair exonuclease 2)
- USB1 (U6 snRNA biogenesis phosphodiesterase 1)
- WRN (WRN RecQ like helicase)
- XRN1 (5'-3' exoribonuclease 1)
- XRN2 (5'-3' exoribonuclease 2)

Link: http://amigo.geneontology.org/amigo/term/GO:0004527
